Organism: Danio rerio
Source: Alliance of Genome Resources disease annotations
Evidence codes: IEA electronic annotation

Associated genes (1):
- hmgcs1 (3-hydroxy-3-methylglutaryl-CoA synthase 1 (soluble)): implicated via orthology, IEA based on HMGCS1 (Hsa)

Disease: congenital myopathy 28
A congenital myopathy characterized by exercise intolerance and early fatigue that has material basis in homozygous or compound heterozygous mutation in the 3-hydroxy-3-methylglutaryl-CoA synthase 1 gene on chromosome 5p12.
Identifier: DOID:0061259
Synonyms: congenital myopathy 28 with rigid spine
Parent terms: is a autosomal recessive disease; is a congenital myopathy
